stimulant
Homo sapiens, Harmonizome dataset GeneRIF Biological Term Annotations

Set type: biological term
Association: gene-biological term associations from literature-supported statements describing functions of genes
Measurement: association by literature curation

Genes (13):
RND3, CDKN1B, COMT, SLC6A3, PLA2G4A, IL6, EPOR, DRD1, EPO, IL15, MIR200B, TNF, INS
